WBP1
Saccharomyces cerevisiae, YeastEnrichr library PPI Hubs BioGRID 2018

Set type: interaction partners of the named gene

Genes (63):
YET1, TOM1, DHH1, PMT1, BFR1, VAN1, CHO1, WBP1, SWP1, OST1, SWF1, STE24, ELO2, OST4, ERV29, VMA11, SND3, SBH2, SNL1, PFA4, SUR2, MSC7, ERG11, LAG1, PMP3,
OST5, GSF2, COP1, ERV25, TIF4631, MRX21, PHO86, OST3, SHR3, IFA38, SAC1, ERP1, ALG1, OST6, ERP4, SEC63, SEC21, SCS2, ELO3, SBP1, OST2, UBC, SSS1, CUE1, STT3,
HMG1, ERP2, ALG5, SEC27, LAC1, PSG1, TPO1, ORM2, SEC61, PKC1, GPI2, SSC1, SBH1
